Organism: Homo sapiens
Source: ChEA3 tissue library, hematopoietic
Content: genes co-expressed with the factor in samples of this tissue

Co-expressed genes (300):
RP11-510M2.8, RPL13AP, HSPA8P11, MARK3P1, ZNF227, LA16C-60G3.6, RP11-317B17.4, EPCIP, RP11-616K22.1, RTTN, TBATA, RP11-536C10.20, HSD3BP3, RP11-1396O13.2, PROB1, RPL7P42, SPATA24, CCDC190, ITPKC, RP11-208G20.2, RP11-146E23.2, AC074117.13, RP4-713B5.2, FCF1P2, ANKRD20A7P,
RP1-308E4.1, RP11-486G15.1, ALDOC, NDFIP1P1, RP4-756H11.5, GSC2, AC073063.10, HSD3BP4, MZT1P1, HEYL, AP000362.1, GOLGA6L16P, RP11-169E6.3, AKR1C7P, SNX13, DAQB-143M3.10, AC069257.6, SLC25A44, ENDOU, TMEM268, RP11-112J1.3, HSPD1P14, RP11-359P18.1, RPL36AP33, CTD-2336H13.1,
RP11-597A11.4, RPL9P2, ARSD, RP11-32A1.2, PSPHP1, GCN1, RP11-118D22.3, RP11-134E15.1, TTLL5, GASK1A, SNAPC5P1, SETP20, AC007256.5, RPS12P2, BTC, EEF1A1P6, DHRS1, TBC1D5, NRG2, EGFL8, UBE2V1P6, TMEM98, IFT81, RP11-732A19.1, ATAD1,
RP3-369A17.2, PYROXD2, NDUFB4P2, ZNF284, RPL17P45, MOS, MPV17, RP11-788A1.1, ZDHHC11, CTB-102L5.4, CTC-295J13.3, TYW1B, CTD-2320J21.1, CTC-523E23.10, H1-1, TXNP2, LL0XNC01-221F2.2, RP11-403I13.9, MRPS27, BRCC3P1, RP11-182N22.7, APOOP4, GCNT1P3, RP1-138B7.4, TMEM237,
DUOXA2, IPO5P1, RPS26P31, TMEM42, HSP90AB1, JADE3, EIF4E2P1, CTD-2282P23.1, ZNF849P, RPL21P1, TTI1, RPS10P16, RP11-1198D22.1, RP11-752P2.2, RP11-216N14.5, ZNF611, CCDC159, RPL7AP58, FGF16, SYS1-DBNDD2, UBE2V2P1, AC136616.3, RP11-19J3.5, AC092881.1, CTD-2012B7.1,
OMD, BZW2, PRKCQ, RABGAP1L, GHC-210E9.2, ALDH1A1, ABCB7, UBE2V1P8, SAYSD1, SLC2A13, CHMP4C, CENPI, RP11-485B17.10, NBEA, HERC5, CENATAC, RP11-510M2.4, CTB-54O9.9, NDUFB4P10, BCS1L, GOT2P2, NFIA, AC079199.2, ZNF619P1, ZSCAN5A,
CCDC191, BCORP1, RP11-766H1.1, RP11-353H3.1, PCDHAC1, PCCA, RNF4, B9D1, ST6GAL2, PRR14L, NIPSNAP3B, COPZ2, BRMS1L, RRM2P3, RIMKLBP2, C2orf42, INTS13, XXYLT1, AARS1, RP11-568G20.2, EMSY, SLC40A1, XPNPEP3, ST8SIA1, HNRNPH1P2,
LMBR1, RP4-595K12.1, RPS18, SPART, IFNWP9, RP11-1109M24.7, RP11-586D5.3, RTL8B, HSPE1P28, RP13-177J6.3, BNIP3P42, INTS7, NCAPGP1, NCSTN, INPP5J, RP11-420C9.1, GRM5, TSC22D1, NDUFA5P3, SETDB1, YY2, ZDHHC23, RP11-317B17.3, CCDC81, RPS16P8,
RP1-66C13.1, PGM2L1, SUV39H2, INPP5F, PROCR, ZHX1, CPNE8, NPM1P34, RASL12, CHCHD2P6, RASL11B, POU5F1P4, RTL8A, CTD-2542C24.14, CTA-85E5.6, HELB, TNFRSF10A, TCEAL5, AKR1C8, SPIN2B, PDE4DIPP4, SLC7A8, TRIM9, ATP7A, RPLP0P6,
RPS16P5, RP11-673D15.8, EFCAB7, RPL21P71, SYNGR4, DEPDC4, RPL7P56, MON1B, TAS2R43, RP11-632C17__A.1, LTBR, WDR46, LLNLR-285B5.1, RP11-274J15.2, CDC7, BANF1P1, SUPT7L, SCGB3A1, HYAL3, AGGF1P2, RP11-752G15.4, RPS23P2, WFDC12, WDR93, ARHGAP12,
COLEC11, GLS2, ZBTB4, MAPK8, ZNF782, CDC25A, MS4A15, ARGFX, APOLD1, EIF4EBP3, SEPTIN14P12, TMTC4, CKS1BP3, RP6-159A1.2, GINS4, RP11-477G18.1, MTCO2P2, ZNF684, WDR54, RP11-568G11.4, POLR2F, NUDT19, BGLAP, SRD5A3, CRLS1,
RPS3AP26, VN1R81P, MTR, EIF2B2, CYP4Z1, HLF, RSAD1, RP11-864N7.2, MTCYBP14, ELMO1, RP11-314A20.1, FMO6P, EEF1A1P17, RPS14P8, RP11-644F5.10, EIF4A1P11, EYS, NPM1P21, HPRT1, PIK3R3, ARFIP2, TAS2R31, RPS26P56, C5orf22, RP11-142C4.4

Transcription factor: ZFP62 (ZFP62 zinc finger protein)
